Organism: Homo sapiens
Source: DisGeNET, all sources
Class: Neoplastic Process

Score 0.3 or more (11):
- ERBB2 (erb-b2 receptor tyrosine kinase 2)
- KRAS (KRas proto-oncogene, GTPase)
- TP53 (tumor protein p53)
- EGFR (epidermal growth factor receptor)
- BCL2 (BCL2 apoptosis regulator)
- KEAP1 (kelch like ECH associated protein 1)
- CCKAR (cholecystokinin A receptor)
- ERBB3 (erb-b2 receptor tyrosine kinase 3)
- ERBB4 (erb-b2 receptor tyrosine kinase 4)
- UCHL1 (ubiquitin C-terminal hydrolase L1)
- CCAT1 (colon cancer associated transcript 1)

Score 0.1 to 0.3 (4):
- DCC (DCC netrin 1 receptor)
- CYP1A1 (cytochrome P450 family 1 subfamily A member 1)
- VEGFA (vascular endothelial growth factor A)
- CNTN4 (contactin 4)

Score below 0.1, mostly text-mined (410):
IL6, HIF1A, GSTM1, PIK3CA, PIK3CB, PIK3CD, PIK3CG, SGCB, TNF, AKT1, CCK, CDKN2A, CEACAM5, CTNNB1, EPHB2, MMP2, MAPK1, H3P10, APC, APOB, CD44, CLIC1, EZH2, MMP9, OGG1,
PTEN, CD274, CASP8, CYP17A1, GSTT1, IDH1, NFE2L2, ABCB1, MAPK3, UQCRFS1, ZFX, PSCA, RIPK1, RALBP1, WIF1, TBC1D9, ABCG8, MALAT1, MIR143, BIRC3, BDNF, BMI1, CDX2, CETP, CRP,
CCN2, CYP1B1, CYP7A1, DUSP1, ESR1, VEGFD, GABPA, GLI1, SFN, HGF, HLA-A, MDM4, MLH1, ABCC1, MSH3, MYC, NTRK2, PGF, SERPINB5, PIM1, PKM, PTGS2, SPOCK1, STAT3, TGFB1,
TGFBR2, TIMP1, TIMP2, TLR2, TLR4, TP73, TPT1, VIM, PROM1, PPIG, COPS5, KRR1, PHLPP1, BRD4, SSBP2, DKK3, HPGDS, STOML2, SYTL2, MEG3, ARHGAP24, AFAP1-AS1, MIR145, MIR146B, TPTE2P1,
MINCR, IATPR, NAT2, ACTB, ADRA2A, ADRB3, GRK2, JAG1, AGT, AKT2, ALB, ALCAM, ALDH1A1, ALDH1A3, ANXA2, BIRC2, APOE, APRT, FAS, FASLG, ATP5F1B, AXL, B2M, BRAF, CA9,
CALM1, CALM2, CALM3, CAT, KRIT1, CCNB1, CDC25A, CDH1, CDK2, CDK6, CDKN1A, CDKN1C, CDO1, CCR5, CCR7, COX8A, CLDN4, CLDN7, CPOX, CR1, CSF3, CYP2B6, CYP27A1, DCK, ACE,
DNMT1, E2F1, TYMP, EGF, EIF4E, EMP3, STOM, ERCC2, ESR2, FKTN, FEN1, FGF3, FHIT, FOXL1, FOXM1, FLNC, GATA6, GCNT2, GPC3, GOT1, GPX3, GSTM2, GSTM3, GSTP1, HDAC1,
HDGF, HK2, HLA-B, HLA-C, AGFG1, HSP90AA1, HSPD1, IL1A, IL1B, IL1RN, IL10, IL11, ILK, ITGA6, EIF6, JAK2, KPNA2, KRT19, STMN1, LASP1, LDHA, LEP, LEPR, LIFR, LPP,
TACSTD2, EPCAM, SMAD3, SMAD4, MBD1, MCM2, MDM2, MFAP1, MGMT, MIF, MMP14, MPG, MSH2, MT-CO2, MTHFR, MUC2, MYBL2, CEACAM6, NME1, NOS2, NT5E, DDR2, PA2G4, PRDX1, PC,
PCBP1, PDK1, PGK1, PGR, ABCB4, PHB1, PIN1, PKLR, PML, POLG, POU5F1, PPP1R10, PRKCE, MAPK8, PSAP, PVT1, RNASEL, ROCK1, RPL6, S100A8, CCL18, CXCL12, MAP2K4, SFRP4, SHBG,
SHH, HLTF, SNAI1, SNCG, SOD3, SREBF1, SST, STK11, SULT2B1, TAC1, TACR1, TAGLN, ZEB1, TCF12, TERT, TGM2, THBS1, TP53BP2, TPD52, TRAF3, TRO, UCP2, VDR, VEGFC, VLDLR,
BEST1, XPC, XRCC1, ZBTB16, ST8SIA4, HMGA2, AXIN2, BAP1, IFITM1, CDK10, SOCS1, EIF3D, CFLAR, SPHK1, MBD2, SKAP2, CLDN1, IL32, COX5A, CYP7B1, SCAMP1, CROCC, DCAF1, FAM30A, SCO2,
ABCB6, ACTR3, HIPK3, DLC1, NDRG1, YAP1, CIB2, HTATIP2, OLFM4, IL24, TRIM31, RASSF1, NEDD4L, ELP5, CIZ1, ABI3BP, TENM4, GNL3, PLEK2, LATS2, NOX1, FOXP1, BBC3, DKK2, SGSM3,
UHRF1, PLCE1, CLDN18, CYP39A1, UBR5, HSD17B7, NLK, WWOX, DLL4, RRN3, NSUN2, RNF125, PBRM1, IMP3, TENM3, EIF5A2, TMPRSS4, TWNK, SLC12A9, SEMA6A, ACE2, FSD1, SLC25A22, CAMKMT, CPEB4,
PDCD1LG2, COL18A1, CLPTM1L, CCNL2, FSD1L, RPAIN, AKT1S1, ATAD1, IL33, CCNQ, TPTE2, FOXP2, CYTOR, SLCO6A1, NEK7, E2F7, CREBRF, APOBEC3A, NMRAL2P, MACC1, GSTK1, FENDRR, LINC01194, MIR136, MIR155,
MIR182, MIR19A, MIR206, MIR223, MIR27A, MIR29C, MIR30A, MIR30D, MIR31, MIR33A, MIR34A, MIR342, MIR370, MIR372, MIR18B, MIR433, SNORA21, POU5F1P3, MNX1-AS1, POU5F1P4, UCA1, SNORA74B, MIR33B, MIR421, MIR570,
MIR663A, MUC5B, MIR765, HOTAIR, LINC01133, COMMD3-BMI1, LINC-ROR, APOBEC3A_B, NPTN-IT1, GCASPC

Disease: Malignant neoplasm of gallbladder
UMLS: C0153452
